Organism: Schizosaccharomyces pombe
Source: PomBase single-locus phenotype annotations

Genes whose perturbation gives this phenotype (5):
- cut14 (condensin complex SMC subunit Smc2): cut14+ (wild_type, Knockdown, microscopy) PMID:33153481
- mst1 (histone acetyltransferase, KAT5 family Mst1): mst1-L344S (amino_acid_mutation, Not assayed or wild type, microscopy) PMID:33723569
- pcf1 (histone H3-H4 chaperone, CAF assembly factor (CAF-1) complex subunit A Pcf1): pcf1-deltaWHD (partial_amino_acid_deletion, Not assayed or wild type, microscopy) PMID:38376141
- pht1 (histone H2A.Z-like protein Pht1): pht1delta (deletion, microscopy) PMID:33723569; pht1-4KR (amino_acid_mutation, Not assayed or wild type, microscopy) PMID:33723569
- pku70 (Ku domain protein Pku70): pku70delta (deletion, microscopy) PMID:33723569

Further genes annotated to more specific terms (3):
- rnh201 (ribonuclease H2 complex subunit Rnh201)
- rnh1 (ribonuclease H Rnh1)
- cut8 (nuclear proteasome tethering factor Cut8)

Phenotype: normal number of Rad52 foci during vegetative growth
A cell phenotype observed in the vegetative growth phase of the life cycle in which the number of sites at which the protein Rad52 (also called Rad22) accumulates is normal (i.e. indistinguishable from wild type).
Identifier: FYPO:0007328
Synonyms: normal number of Rad22 foci
Parent terms: is a cellular physical quality phenotype during vegetative growth; is a normal cellular physical quality phenotype
Child terms with annotated genes: normal number of Rad52 foci during cellular response to bleomycin (1); normal number of Rad52 foci during mitotic S phase (2)
